hec1a
Homo sapiens, Harmonizome dataset GeneRIF Biological Term Annotations

Set type: biological term
Association: gene-biological term associations from literature-supported statements describing functions of genes
Measurement: association by literature curation

Genes (13):
EPHA2, FLT4, INHBC, ITGB3, KRAS, MAPK1, MAPK14, MAPK3, MIR200B, MIR204, MMP2, PTK2, TIMP2
